Organism: Rattus norvegicus
Source: Rat Genome Database disease ontology annotations
Evidence codes: ISO sequence orthology

Genes annotated directly (1):
- Ndp (norrin cystine knot growth factor NDP): ISO from OMIM; ISO PMID:8252044

Disease: X-linked exudative vitreoretinopathy 2
An exudative vitreoretinopathy that has material basis in mutation in NDP on chromosome Xp11.3.
Identifier: DOID:0111413
Synonyms: EVR2; EVRX; familial exudative vitreoretinopathy, 2; familial exudative vitreoretinopathy, X-linked recessive; FEVRX; FEVR, X-Linked
Parent terms: is a exudative vitreoretinopathy; is a X-linked monogenic disease
